# normal RNA level during nitrogen starvation

Organism: Schizosaccharomyces pombe
Source: PomBase single-locus phenotype annotations

A cell phenotype in which the amount of RNA measured in a cell that is subject to nitrogen starvation is normal (i.e. indistinguishable from wild type). Total RNA or a specific RNA, such as the mRNA transcribed from a gene of interest, may be affected.

Genes whose perturbation gives this phenotype (13):
- pnu1 (endodeoxyribonuclease Pnu1): pnu1delta (deletion, transcript expression level) PMID:11872168
- isp6 (vacuolar serine protease Isp6): isp6delta (deletion, transcript expression level) PMID:16550352
- zfs1 (zinc finger protein): zfs1-6A (amino_acid_mutation, Not assayed or wild type, quantitative PCR) PMID:29084823; zfs1-6E (amino_acid_mutation, Not assayed or wild type, quantitative PCR) PMID:29084823; zfs1delta (deletion, transcript expression level) PMID:8534915; 1 more
- pub1 (HECT-type ubiquitin-protein ligase E3 Pub1): pub1+ (wild_type, Overexpression, transcript expression level) PMID:23813957; pub1-82 (unknown, Not assayed or wild type, transcript expression level) PMID:23813957; pub1delta (deletion, transcript expression level) PMID:23813957
- atf1 (Atf-CREB family transcription factor Atf1): atf1delta (deletion, transcript expression level) PMID:21307597
- tor1 (TORC2 serine/threonine protein kinase Tor1): tor1delta (deletion, transcript expression level) PMID:21307597
- nuc2 (anaphase-promoting complex TPR lobe subcomplex subunit Apc3): nuc2-663 (amino_acid_mutation, Not assayed or wild type, transcript expression level) PMID:7622618
- scd1 (RhoGEF Scd1): scd1delta (deletion, transcript expression level) PMID:7923372
- ndk1 (nucleoside diphosphate kinase Ndk1): ndk1-dn (amino_acid_mutation, Overexpression, transcript expression level) PMID:7499258
- any1 (arrestin-related substrate adaptor Any1): any1-66 (unknown, Not assayed or wild type, transcript expression level) PMID:23813957; any1delta (deletion, transcript expression level) PMID:23813957; any1+ (wild_type, Overexpression, transcript expression level) PMID:23813957
- rhb1 (Rheb GTPase Rhb1): rhb1-Q52R,I76F (amino_acid_mutation, Not assayed or wild type, transcript expression level) PMID:19620394
- pka1 (cAMP-dependent protein kinase catalytic subunit Pka1): pka1delta (deletion, quantitative PCR) PMID:34086083
- ufd1 (Hrd1 ubiquitin ligase complex subunit Ufd1): ufd1-E213->STOP (partial_amino_acid_deletion, Not assayed or wild type, transcript expression level) PMID:12827445

Further genes annotated to more specific terms (1):
tor2

Identifier: FYPO:0001096
Synonyms: normal cellular RNA level during nitrogen starvation; normal RNA level during nitrogen depletion; normal RNA level during nitrogen deprivation; normal transcript level during nitrogen starvation
Parent terms: is a normal RNA level
Child terms with annotated genes: normal pre-tRNA level during nitrogen starvation (1)
